ZBED9 (SCAN domain containing 3)
Homo sapiens, ChEA3 tissue library, hematopoietic

Content: genes co-expressed with the factor in samples of this tissue

Co-expressed genes (300):
TMC5, GBP1P1, C19orf48P, CSKMT, AC004066.2, PRAC2, SALL1P1, KLF17P1, RPTN, HES7, RP11-107P7.6, PRAMEF12, HMGB4, OR52B4, CUX2P1, SLC25A48, VN1R79P, CELF5, OR51T1, TMEM107, SNHG32, DGAT2L6, PPM1N, RABGGTB, CALB1,
NDUFS7, AWAT1, EMX2, RP11-462H3.2, RP5-875O13.6, RP11-583F24.3, RP11-719N22.1, RP11-566K19.11, RTL1, RP11-444B24.2, ZNF859P, DPP9, FOLR1, GPR15LG, OR6V1, ZNF66, LMO3, P2RX2, HINT3, ELOA3BP, SOWAHB, OR2L5, NPM1P14, BOD1P2, USP17L12,
RP11-378I6.2, USP17L19, KB-1410C5.1, TSPY15P, OR2T7, RP1-43O17.1, RP11-218C23.1, RP11-776A13.2, ELL2P4, NTF6G, CH17-164J11.1, OR5BQ1P, CDY3P, AC114812.5, RP11-47A17.2, OR2J2, RP11-719K4.7, POM121L8P, ADAM24P, DUXAP6, OR5H2, RP11-146E13.5, AE000660.21, RFPL4AP1, OR4C48P,
AC004386.4, E2F4P1, RP11-402P6.2, KNCN, PDGFRL, MROH2B, CTD-2533K21.3, RP11-286B5.1, ZBED1P1, AC013467.1, GSTA11P, GFY, PRAMEF8, CTB-161M19.2, OR2AI1P, RP1-203C2.4, SIAE, LA16C-60H5.7, ADRB1, CTC1, OR51G2, CMYA5, AC091493.1, SMPD4P2, RP11-89B16.2,
RP11-399D15.1, OR7E161P, AC255093.1, ZSCAN12P1, PLEKHB1, CLDN24, OSBPL9P4, ZNF285BP, RP11-342A23.1, APLN, ZNF75A, ADAMTS18, RP11-601H16.1, RP11-263F14.3, OR2L3, SCUBE1, INS-IGF2, SLC25A20P1, PCNX2, ASS1P7, RPS3AP46, RP11-314N2.2, OR56A4, RP11-313I2.5, ASAH2,
UST, ZNF962P, OTOL1, MRPL35P4, ST13P2, UBTFL9, CACNA1E, RBMX, EFR3B, ZNF402P, OR2L2, CTD-2105E13.6, CEACAM18, PPP1R26P4, HOXD1, AC002069.6, AC004945.1, FATE1, GCM1, AC108059.4, NAT2, GRXCR2, HMGN1P14, RCC2P5, RCN1P1,
TCP10L, OR5BA1P, RP11-748H22.1, BCL9P1, RP11-74D3.2, RP11-31H15.2, CSAG4, AC004159.1, NKX1-1, ELSPBP1, RP1-154J13.3, RP11-536P16.8, RP1-215K18.4, MEMO1P4, RP11-21I4.2, RP11-536P16.4, OR51A2, YR211F11.2, OR4X1, SPRR4, OR2V2, RP11-255I10.1, RP11-54P19.1, GCNT1P4, IGLVVI-25-1,
NMNAT1P5, OR51F5P, RAB5CP2, GAS2L1P1, OR2H4P, GAST, CH17-118O6.4, GPR6, OR52J2P, RGS7BP, MTHFD2P1, C12orf57, SPATA31D5P, CCT8L2, OR10D1P, RP11-402P6.3, RP11-402P6.4, KLF14, FOXN3P1, SPMAP2, RPL5P21, LRP1B, AC013268.3, UBE2MP1, KLHL38,
AMER1, RBM43P1, APCS, COX6B1P6, AC097463.1, NEUROD6, AC112198.1, CTC-320C6.1, RP11-1379J22.7, PPM1AP1, SDC3, MEIOSIN, AC018641.7, RP11-598O8.1, CGB3, IL22RA1, FAM187B, OR51F4P, RP11-496I2.5, RETNLB, SNCB, GAPDHP38, MMP20, RP11-1H8.6, REXO1L2P,
RP11-521C20.1, HSD3BP5, AKR1B10P1, AC024082.3, RP11-707E21.1, CFAP157, HAO2, OPN4, ACTN2, PDCD5P1, MEGF10, ZNF285CP, ASB9P1, CTBP2P3, RNF112, SLC35G6, FGF18, ZNF733P, BARHL1, BNC1, RP11-432M8.14, OR7E155P, TCP10L2, SRD5A3P1, RP1-153P14.3,
RP4-808O4.2, NMNAT1P4, RP11-959F10.4, RP11-392A14.9, NOP56, FGF20, RP5-1158E12.2, TAF1D, VN1R68P, SNX18P1Y, RBMXL3, OSBPL9P3, GREP1, OR11G2, MTCO2P6, VN1R20P, CHST1, ARHGAP23P1, SYCP3, EXOC7P1, BLTP3A, ATOH1, GRIA4, CDKL1, UGT2B10,
ARMS2, RP11-983G14.5, RP11-424C20.2, RP11-49I11.2, RP11-497J7.1, KRT8P35, RP11-493G17.4, PCDHB7, TUBA3E, ZNF280A, SLC9A3P2, IGLV3-4, ELK2AP, RPS2P45, AC004870.5, CHCHD3P1, HS6ST1P1, OR13C4, OR11H13P, RNASEH1P2, IGHV1OR21-1, MAPKAPK5P1, IGLCOR22-2, RP11-677O4.4, KRT8P11
